GO term: negative regulation of protein localization to nucleus
Species: Danio rerio
Database: Gene Ontology annotations
Description: Any process that stops, prevents or reduces the frequency, rate or extent of protein localization to nucleus.
Identifier: GO:1900181
Synonyms: down regulation of protein localisation to nucleus; down regulation of protein localization in cell nucleus; down regulation of protein localization in nucleus; down regulation of protein localization to nucleus; down-regulation of protein localisation to nucleus; down-regulation of protein localization in cell nucleus
Parent terms: is a regulation of protein localization to nucleus; is a negative regulation of protein localization
Regulates: negatively regulates protein localization to nucleus
Child terms with annotated genes: negative regulation of protein import into nucleus (1)
Aspect: biological process
Evidence codes: IBA biological aspect of ancestor

Genes annotated directly (1):
- ilrun (inflammation and lipid regulator with UBA-like and NBR1-like domains): involved in, IBA

Further genes annotated to more specific terms (1):
nkd1
